# galactoside binding

Organism: Danio rerio
Source: Gene Ontology annotations
Aspect: molecular function
Evidence codes: IBA biological aspect of ancestor; ISS sequence or structural similarity

Binding to a glycoside in which the sugar group is galactose.

Genes annotated directly (2):
- lgals1l1 (lectin, galactoside-binding, soluble, 1 (galectin 1)-like 1): enables, IBA; ISS PMID:14693912
- lgals2b (galectin 2b): enables, IBA; ISS PMID:14693912

Identifier: GO:0016936
Parent terms: is a carbohydrate derivative binding
